Organism: Rattus norvegicus
Source: miEAA, GO Annotations indirect mature

microRNAs (2):
rno-miR-24-3p, rno-miR-350

microRNA set: cellular response to UV-B (GO:0071493)
